# carboxylate reductase activity

Organism: Saccharomyces cerevisiae S288C
Source: Gene Ontology annotations
Aspect: molecular function
Evidence codes: IMP mutant phenotype

Catalysis of the reaction: an aldehyde + acceptor + H2O = a carboxylate + reduced acceptor.

Genes annotated directly (1):
- HFD1 (hexadecenal dehydrogenase): enables, IMP PMID:22633490

Identifier: GO:0047770
Parent terms: is a oxidoreductase activity, acting on the aldehyde or oxo group of donors
